Disease: mucopolysaccharidosis type IIIA
Species: Homo sapiens
Database: Rat Genome Database disease ontology annotations
Description: A mucopolysaccharidosis III characterized by severe clinical manifestation and earlier age of onset compared to other forms of mucopolysaccharidosis III that has material basis in homozygous or compound heterozygous mutation in the SGSH gene on chromosome 17q25.3.
Identifier: DOID:0111395
Synonyms: heparan sulfamidase deficiency; MPS 3 A; MPS3A; MPS III A; MPS IIIA; MPSIIIA
Parent terms: is a autosomal recessive disease; is a mucopolysaccharidosis III
Evidence codes: IAGP association of genotype and phenotype

Genes annotated directly (2):
- SGSH (N-sulfoglucosamine sulfohydrolase): IAGP from ClinVar; IAGP from OMIM; IAGP from ClinVar PMID:10601282; 28 more
- IDS (iduronate 2-sulfatase): IAGP from ClinVar; IAGP from ClinVar PMID:10215411; IAGP from ClinVar PMID:10447264; 10 more
